AZARIBINE
Homo sapiens, DSigDB

Evidence: ChEMBL activity

Targets (1):
- SMN1; SMN2: Potency 10000.0 nM
